# GO0045197 establishment or maintenance of epithelial cell apical basal polarity

Organism: Mus musculus
Source: miEAA, miRWalk GO mature

microRNAs (6):
mmu-miR-149-5p mmu-miR-136-5p mmu-miR-223-3p mmu-miR-7b-5p mmu-miR-15a-5p mmu-miR-297a-5p
